Organism: Mus musculus
Source: miEAA, miRTarBase mature

microRNAs (6):
mmu-miR-1958 mmu-miR-465a-3p mmu-miR-465b-3p mmu-miR-465c-3p mmu-miR-743a-3p mmu-miR-743b-3p

microRNA set: St6gal1
